# ZNF81 human tf ARCHS4 coexpression

Organism: Homo sapiens
Source: Enrichr library ARCHS4 TFs Coexp
Set type: genes whose expression correlates most with the named gene across public RNA-seq samples
Resource: http://amp.pharm.mssm.edu/archs4

Genes (299):
VPS13B PLCL2 FHIP2A RALGAPA1P1 AKR1C6P ZNF736 RICTOR C5orf58 PCNX1 HMGN2P8 PTPRC APAF1 NKIRAS1 RABGAP1L TAS2R46 RP3-382I10.7 LRRK2 UBR1 PRDM2 SLF2 UBR2 TAOK1 NCAPD3 MAP3K1 DYTN
BIRC6 RPL23AP31 TRAPPC3L NLGN1 RP11-317B17.4 RP3-403A15.5 ZNF284 TCAF2 VCPIP1 ST8SIA6 ALPK1 TRPC7 TRPM7 BLTP1 LRRC63 CTD-2542C24.14 ATR ZIK1 MCTP1 AC008072.1 ZNF347 RP11-654E17.2 ZNF767P ZBED6 CH17-64J14.4
SYT16 KIDINS220 ZNF705EP BLZF1 CCDC144BP WASHC4 TP53BP1 CYLD TMC3 BTAF1 NCOA2 BRWD3 LNPEP DOCK8 TLR6 DMXL2 TUT7 FGD4 CECR7 AGTPBP1 OTULIN KDM7A CTD-2298J14.1 BRAF PBX3
TPR RP11-280O24.3 REV3L THSD7B RP11-546B8.3 KLF7P1 CRLF3 AMZ2P1 RPL12P14 B4GALNT2 AGO4 JMJD1C RLIM RP3-419C19.3 TLR3 KAT6A PUS7L HNRNPA1P49 MC4R FGF13 CCDC144A RP11-632K20.7 CFLAR NLRP3P1 EIF4BP2
ATM TMEM106B ERCC6L2 SHPRH RNF169 MTRNR2L12 ERBIN MAPK8 RP3-425C14.6 ATP11B ZDHHC23 MBNL1 BPTF MEGF9 HERC1 WDFY3 FAM117B RASSF2 AKAP13 CLN5 ZNF460 TRMU USP24 RPAP2 CEP192
TENM1 DENND4A APOL4 JAK1 TRAPPC11 THADA NSD3 HMGN2P41 RMND5A ATP7A MED13 STK4 SYCE3 RP11-555K2.2 TMEM260 SYNE1 KIF25 AL023806.1 BAZ2B AP000769.1 DOCK11 KMT2C RASA4DP SNX18P3 TRPC2
SLC2A3P1 SPOPL PHF3 GOLGA5P1 SETX CYB5R4 XRN1 CCDC171 PACRGL FXNP2 MTND5P9 FANCM LRBA CEP350 USP34 SNRK EDN3 AKAIN1 ANKRD44 FCHO2 MYCBP2 SIDT1 TET2 SMARCA2 SMCHD1
SMG1P1 IFT80 FAM86B3P VNN3P UTRN RPL9P31 ASH1L CEP170 ANKRD36BP2 ATAD2B USP9YP14 RP11-83M16.4 CD200 MTRNR2L1 AC023283.1 TAC1 USF3 ZNF350 ASNSD1 ZDHHC15 MYSM1 ZBTB37 CELF2 GPR21 MTND6P7
ZNF451 PJA2 ATP5MC2P3 SPDYE12 ZNF507 ZNF37A TCP11L2 HYCC2 RALGAPA1 SSH2 ARFGEF1 FAT4 KCNQ3 RELCH LYST HNRNPCP2 PCF11 GH2 OGT KLHL1 TMPPE TLR1 VPS13C ARL17A MTCYBP3
RAB22A CNTNAP5 DOCK2 PTPRJ RP3-341D10.1 DZIP3 UBQLNL ZFP62 MACF1 PHF20L1 RP11-56H16.1 SMG1 CTD-3006G17.2 PRR14L DNAJC10 HELB PLXNC1 HELZ AC007919.18 TP53RK TASOR2 CCDC125 ACAP2 GPR85 HAPSTR1
CRNKL1 BRWD1 VPS13D TOGARAM1 ATXN7 DICER1 ATP8A1 NFAT5 TIGD1 NR2C2 DDHD1 ZNF624 USP15 CEP104 ERCC6 MCTP2 PHC3 LRRC37A15P RESF1 AC012354.8 DDHD2 ZNF233 RP11-546B8.6 AC126544.4 SPG11
SULT1C5P MGA MTRNR2L8 FBXO38 LDHAP2 STRN SLC12A6 AKAP8 MAP3K2 RP11-4K3__A.3 FBXL3 USP33 OGA SORL1 NSD1 NIPBL SHOC2 MBD5 JAK2 NSF DMXL1 AC098831.4 GVINP1 KDM5A
